Organism: Caenorhabditis elegans
Source: WormBase anatomy annotations
Further genes annotated only to more specific terms: 312

Genes expressed here (1):
- hlh-1 (Myoblast determination protein 1 homolog): WBPaper00032967

Structure: body wall muscle cell from MS lineage
embryonic body wall muscle cell derived from MS lineage.
Identifier: WBbt:0006808
Parent terms: is a body wall muscle cell
Child terms with annotated genes: MSppapap (305); MSapppap (3); MSpapppap (3); MSppppaa (4); MSpappppp (3); MSaappppa (3); MSaapppaa (3); MSapappp (303); MSpppppa (4); MSapaaap (302); MSppappa (7); MSppaaap (306); MSpapppaa (3); MSappppa (3); MSaappppp (3); MSpappap (4); MSpppppp (4); MSppappp (305); MSappapp (303); MSapappa (4); MSaapppap (3); MSapppaa (3); MSappppp (3); MSpappaa (4); MSppppap (4); MSpppapp (302); MSapapap (302); MSpappppa (3)
